Set: PMC4407272-elife06857s003.xlsx-BRG1 30Kb-Bound Up-List-Ensembl Gene Id
Species: Homo sapiens
Database: Enrichr library Rummagene signatures
Study: PMC4407272
Set type: gene sets mined from supplementary tables of open-access papers
Resource: https://rummagene.com/

Labelled up (819):
AADAC, AANAT, ABCA12, ABHD8, ABI3BP, ACOT11, ACTA2, ACTBL2, ACTG2, ADAMTS1, ADCY5, ADGRF5, ADGRG3, ADRB1, AGBL3, AKNA, AKT1S1, ALCAM, ALDH18A1, ALDH5A1, ALOXE3, ALPK2, ALPK3, AMN, AMOTL2,
AMPD2, AMY1A, AMY1B, AMY1C, AMY2A, AMY2B, ANGPTL4, ANGPTL6, ANKAR, ANKDD1B, ANKRD1, ANKRD2, ANKRD29, ANKRD33B, ANKRD55, ANKS3, ANXA1, AQP11, AQP7, AQP7B, AQP7P3, ARAP2, ARF4, ARHGAP1, ARHGAP20,
ARID5A, ARL1, ARL2BP, ARL4A, ARL5C, ARRDC3, ATCAY, ATF3, ATOH7, AVIL, AXDND1, B3GALT5, B3GAT2, B3GNT5, BCAR1, BCL9, BCL9L, BDKRB2, BEND6, BEST3, BFSP1, BICRA, BRF2, BROX, BTN1A1,
C5AR1, C7, CABP7, CACNB4, CALCR, CALHM3, CAPN12, CAPNS2, CASS4, CATSPER3, CCDC125, CCDC54, CCDC73, CCDC81, CCDC86, CCL2, CCL20, CCN1, CCN2, CCN6, CD101, CD247, CD28, CD300LB, CD36,
CDC26, CDCP1, CDCP2, CDH23, CDK14, CDK15, CDK5R1, CDK6, CDK7, CDKL1, CDKL4, CDR2, CENPV, CEP41, CFAP251, CFAP44, CFL2, CGA, CGB1, CGB2, CGB3, CGB5, CGB7, CGB8, CITED2,
CLDN1, CLIP2, CLIP4, CMTM3, CNGA1, CNN1, CNR1, COL11A1, COL16A1, COL1A1, COLEC11, COX20, CPA5, CPLANE2, CRB2, CREB3, CREB5, CRYAA, CRYBG2, CSF1R, CSRNP1, CSRNP3, CSTA, CTNNAL1, CXCL1,
CXCL10, CXCL2, CXCL3, CXCR6, CYBRD1, DACT1, DCAF13, DCLK1, DDR1, DEUP1, DHDDS, DHX34, DHX37, DIO1, DISP3, DLGAP4, DMP1, DMRT1, DNAH17, DNAJB4, DNAJC1, DNAJC12, DOT1L, DPH5, DPP6,
DRC10, DTWD1, DUSP8, DYDC2, DYNLRB1, DYNLT2, DYSF, EDIL3, EDN1, EEF1B2, EFCAB3, EFNB2, EGFR, EID3, EIF2AK3, EIF5A, EIF5AL1, ELF3, ENKUR, ENPP4, EPCAM, EPHA2, EPHX3, EPHX4, EPS8L2,
EPSTI1, ERF, ERICH6B, F2RL1, F5, FABP3, FABP6, FAM107A, FAM171A1, FAM171B, FAM186A, FAM222A, FAM32A, FAT4, FBLL1, FBXW12, FES, FGD3, FGF1, FGF7, FGG, FHDC1, FHL3, FILIP1L, FIZ1,
FKBP6, FLRT3, FOSB, FOXD1, FRAS1, FRZB, FTCD, FURIN, FXYD4, FYB2, FZD2, GABRB2, GAD1, GADD45A, GADD45B, GAR1, GARIN1A, GARIN1B, GAS2, GATM, GBP1, GBP2, GBP3, GBX2, GDNF,
GFI1, GJB5, GLI3, GLIPR1L2, GLIS2, GLRX2, GNG11, GOLGA3, GOLGA7B, GOSR2, GPER1, GPR176, GPRC5A, GPX5, GRIA4, GRIN2C, GRK2, GRM7, GSG1L, H2AJ, HBB, HBD, HBEGF, HCAR2, HCAR3,
HCN1, HEMK2, HGD, HHLA1, HMGCS2, HMOX1, HNF4A, HOMER2, HOXB6, HOXD12, HPS1, HS1BP3, HSPA2, HSPH1, HTR1B, HTR3B, HTRA4, IAH1, ID1, ID2, ID3, ID4, IFI44L, IFRD1, IFRD2,
IGDCC3, IGFL2, IGFL3, IGFL4, IGSF6, IKZF3, IL12RB2, IL18BP, IL24, IL6, IL7R, INPP5K, INSM1, IPCEF1, IRS1, ITGAD, ITPRID1, JAM2, JCHAIN, JUN, JUND, KAZALD1, KCNIP1, KCNK12, KCNN4,
KCNS1, KCNV2, KCTD12, KCTD13, KCTD14, KDELR3, KDM2A, KIAA1614, KIAA1755, KIF26B, KLB, KLF10, KLF17, KLF5, KLHDC3, KLHL21, KLHL31, KLRD1, KPNA4, KRT39, KRTAP19-3, KRTAP2-1, KRTAP2-2, KRTAP2-3, KRTAP2-4,
KRTAP3-3, KRTCAP3, KSR2, KXD1, LACTB2, LAG3, LAMC2, LAMTOR1, LAT, LCP1, LDHAL6A, LDHAL6B, LEF1, LGI1, LHB, LIF, LINGO2, LIPH, LMO7, LOX, LOXL2, LRP5, LRRC36, LRRC37A, LRRC37A2,
LRRC37A3, LRRC37B, LRRD1, LRRN3, LSM7, LUM, LURAP1L, LYPD1, LYPD5, LYSMD3, LYZ, MAB21L4, MAFK, MAK16, MALT1, MAMDC2, MAML1, MAOA, MAP1S, MAP2, MAP2K3, MAP2K7, MAP3K8, MAPKAP1, MARCHF4,
MARCHF8, MATN4, MB21D2, MBOAT4, MECOM, MED10, MED16, MED8, MEGF11, METTL27, METTL5, MFSD2B, MGARP, MINAR1, MKRN3, MMADHC, MMP10, MMP20, MOG, MPZL3, MRAP, MS4A4A, MS4A4E, MTARC1, MTHFD2L,
MTMR11, MTMR7, MTSS1, MTUS2, MYADM, MYL12A, MYL12B, MYO18B, NAA50, NAA60, NADK2, NAT9, NCF4, NCS1, NEK3, NEK5, NETO1, NFAM1, NFATC2, NHLH1, NHS, NKAIN1, NKD1, NKIRAS2, NLRC4,
NME1-NME2, NME2, NME2P1, NMNAT3, NOCT, NOG, NOL8, NOP16, NPAS3, NPNT, NR0B1, NR1H2, NR1I3, NR2C2AP, NR4A2, NR5A1, NREP, NRXN3, NSMF, NTMT2, NTN4, NTNG1, NTRK3, NUAK2, NUGGC,
NUS1, OC90, OCIAD2, OLFML3, OR1J1, OR2H1, OSMR, OTOA, OTOGL, OVOL2, OVOL3, OXCT1, P3H2, PACRGL, PAPOLB, PAQR5, PAQR9, PARD3B, PARD6B, PCBD1, PCBD2, PCF11, PDCD2, PDE1A, PDGFB,
PDGFC, PDGFRB, PDLIM5, PDRG1, PDXK, PDZD2, PES1, PEX5L, PHKA2, PHLDB2, PID1, PIK3R2, PIM1, PIP5K1C, PKD2L2, PKHD1, PLA2G10, PLA2G4C, PLAC8L1, PLAC9, PLAU, PLCXD3, PLD6, PLEK, PLEK2,
PLEKHJ1, PLIN1, PLN, PLPP5, PNRC2, POPDC2, PP2D1, PPP1R15A, PPP1R1C, PPP1R42, PPP2R1A, PRICKLE1, PRICKLE2, PRKAB1, PROZ, PRR14, PRR16, PRSS12, PRSS23, PSTK, PTAFR, PTCH1, PTCH2, PTCHD3, PTGER4,
PTGR2, PTPA, PTPDC1, PTPRB, PTPRR, PTPRZ1, PTX3, QRFPR, QRICH2, RAB19, RABEPK, RABGGTB, RAD21L1, RAG1, RAG2, RALYL, RASGRP1, RASSF1, RAVER1, RBM34, RBMS2, RBMS3, RBP1, RBP2, RCAN1,
RCSD1, RETREG1, RFFL, RFTN2, RHOB, RHOC, RIPOR2, RIPPLY3, RLN1, RLN2, RND3, RNF133, RNF152, RNF43, RPIA, RPL21, RRAGB, RRP12, RSPH4A, RTN4, RTP3, RUNX1, S100A10, S100A11, S1PR1,
SACK1C, SAMD4A, SCHIP1, SCN1A, SCN9A, SCUBE1, SDR42E1, SELENOP, SEMA3B, SERP1, SERPINA12, SERPINB7, SERPIND1, SERPINE1, SERPINH1, SERTAD1, SERTAD3, SESN2, SET, SETSIP, SF3B5, SFN, SGCZ, SH3TC2, SI,
SKAP1, SKIL, SLA2, SLAIN2, SLC15A3, SLC16A1, SLC17A5, SLC1A5, SLC22A5, SLC23A1, SLC24A3, SLC25A18, SLC25A20, SLC25A34, SLC26A3, SLC28A2, SLC29A3, SLC2A8, SLC2A9, SLC35F1, SLC36A1, SLC38A1, SLC43A1, SLC45A3, SLC4A4,
SLC7A8, SLC8A2, SLIT2, SLITRK6, SMAD6, SMCO3, SMG9, SMIM45, SMOX, SMURF2, SMYD5, SNAPC1, SNPH, SNRNP27, SNTG2, SNTN, SNX15, SOCS2, SPACA6, SPAG6, SPATA2, SPATA33, SPDYA, SPINT2, SPRY4,
SPTBN5, SRF, SRM, STAC3, STK40, STMN4, STOML3, SUSD1, SUSD5, SV2B, SWI5, SYDE2, SYK, SYNM, SYT15, SYT15B, TAF13, TAF7, TAPBP, TBC1D13, TBC1D4, TCAIM, TCEAL1, TCF21, TCIM,
TEDDM1, TEK, TFAP2E, TFEC, TGFBI, THOC6, TICAM2, TLDC2, TLL2, TLR6, TMED6, TMEM108, TMEM144, TMEM184B, TMEM229A, TMEM243, TMEM25, TMEM39A, TMEM91, TMPRSS9, TMTC1, TNC, TNFAIP6, TNFSF18, TNIP3,
TNS4, TOLLIP, TOR1AIP2, TOX, TP63, TPK1, TPRG1L, TRAF1, TRAF3IP3, TREH, TRIB1, TRIM7, TRMT10B, TRNT1, TRPM8, TSC22D1, TSC22D2, TSGA10, TSPAN12, TSSK6, TXNRD1, UBE2D1, UBE3D, UBXN10, UNC5C,
UNC80, URM1, USP44, USP50, VEGFC, VSNL1, VTCN1, VWA3A, VWDE, WDR87, WDR89, WNT10A, WNT16, WWC1, XDH, XKR6, YAE1, YDJC, YES1, ZBBX, ZBTB26, ZBTB49, ZBTB5, ZC3H7B, ZFAND2A,
ZFP28, ZNF117, ZNF124, ZNF136, ZNF146, ZNF185, ZNF212, ZNF248, ZNF263, ZNF266, ZNF385B, ZNF429, ZNF45, ZNF471, ZNF473, ZNF474, ZNF486, ZNF490, ZNF506, ZNF526, ZNF557, ZNF558, ZNF561, ZNF562, ZNF582,
ZNF583, ZNF595, ZNF607, ZNF670, ZNF679, ZNF708, ZNF716, ZNF718, ZNF722, ZNF726, ZNF728, ZNF732, ZNF735, ZNF786, ZNF90, ZPR1, ZXDA, ZXDB, ZYX
